Phenotype: abnormal Wnt signaling pathway
Species: Xenopus laevis
Database: Xenbase phenotype annotations
Description: Abnormal Wnt signaling pathway.
Identifier: XPO:0131738

Genes whose perturbation gives this phenotype (2):
- nf2.L (NF2, moesin-ezrin-radixin like (MERLIN) tumor suppressor L homeolog): morpholino injection PMID:26344136
- nf2.S (NF2, moesin-ezrin-radixin like (MERLIN) tumor suppressor S homeolog): morpholino injection PMID:26344136
